# ICD10:L65

Organism: Homo sapiens
Source: DISEASES (Jensen lab), knowledge channel; confidence from 1 to 5

Genes annotated directly (2):
- APCS (amyloid P component, serum): confidence 4, AmyCo
- CDSN (corneodesmosin): confidence 4, AmyCo
